Organism: Caenorhabditis elegans
Source: WormEnrichr library Coexpression Predicted GO Biological Process 2018
Set type: genes predicted for the term from their co-expression with genes already linked to it

Genes (200):
aat-5 abts-3 ace-2 acy-2 aex-3 aex-6 amt-3 avr-14 bar-1 bug-1 cab-1 cal-4 camt-1 ccb-1 ccch-1 cccp-1 cdk-14 cdka-1 ceh-14 cha-1 cho-1 ckr-2 clip-1 cmk-1 cpna-4
cpna-5 daf-12 daf-37 daf-38 daf-4 daf-5 dgk-1 dhhc-2 dkf-2 dlk-1 dop-1 dop-2 dop-3 dop-5 dyc-1 dyn-1 eat-4 eat-6 egl-10 egl-19 egl-2 egl-21 egl-23 egl-3 egl-36
egl-4 egl-8 F10E7.9 F21D12.3 F54C9.7 feh-1 flp-1 flp-18 flp-7 frm-3 gap-1 gar-1 gar-2 gbb-1 gbb-2 gcy-15 gcy-28 glc-3 glr-3 glr-5 gnrr-4 gpa-3 gpa-7 gpb-1 gpcp-1
grk-2 hda-4 hif-1 hlh-11 hlh-30 ida-1 ist-1 jnk-1 jph-1 K09E9.4 K11H12.9 kcc-2 kcnl-2 kin-1 kin-29 kin-36 klu-1 klu-2 let-756 lgc-30 lgc-39 lgc-46 lgc-50 lgc-56 lin-14
lin-18 lin-2 M03C11.1 madd-4 madf-9 marc-5 mbl-1 mca-3 mec-1 mec-18 mec-4 mef-2 mgl-2 mgl-3 mod-1 mrp-2 msi-1 nca-2 ncr-1 ncx-4 nep-2 nhr-6 nkb-1 nkb-3 nlg-1
nlp-14 npr-16 npr-28 npr-3 odr-3 olrn-1 pat-12 pck-1 pde-1 pde-3 pde-4 pdfr-1 pkc-1 plc-1 ptl-1 qui-1 rab-3 rbf-1 rga-6 rimb-1 saeg-1 sbt-1 scd-2 scpl-1 slo-1
slo-2 snf-3 snn-1 snt-1 snt-3 snt-4 snt-5 sta-1 syd-1 tag-180 tax-6 tbc-16 tbc-8 tmc-1 tom-1 tpa-1 trk-1 trp-1 trp-2 twk-17 twk-39 twnk-1 tyra-3 ubc-17 ubc-21
unc-10 unc-103 unc-104 unc-11 unc-13 unc-14 unc-17 unc-18 unc-2 unc-25 unc-31 unc-36 unc-41 unc-43 unc-49 unc-51 unc-53 unc-58 unc-64 unc-7 unc-77 unc-79 unc-80 unc-9 zfh-2

Set: negative regulation of cell maturation (GO:1903430)
